Organism: Homo sapiens
Source: Probes & Drugs

Targets (7):
- APH1A (aph-1A gamma-secretase subunit): cellular pActivity 7.84
- APH1B (aph-1B gamma-secretase subunit): cellular pActivity 7.84
- CYP3A4 (cytochrome P450 family 3 subfamily A member 4): biochemical pActivity 4.9
- NCSTN (nicastrin): cellular pActivity 7.84
- PSEN1 (presenilin 1): cellular pActivity 7.84
- PSEN2 (presenilin 2): cellular pActivity 7.84
- PSENEN (presenilin enhancer, gamma-secretase subunit): cellular pActivity 7.84

Compound: MRK-560
